Organism: Homo sapiens
Source: ChEA3 tissue library, endocrine glands
Content: genes co-expressed with the factor in samples of this tissue

Co-expressed genes (300):
CDIPT, SDF4, PIP5K1C, CPTP, ZNF865, ZNF768, B3GALT6, CAPNS1, ZBTB42, PRKCSH, AXIN1, GNB2, RNF187, AKT1, CSNK1G2, ZNF784, TRIM47, TMEM129, GNL1, CDK16, SACK1H, RAB11FIP3, NAGA, MGAT4B, ABHD8,
RBM15B, ZNF575, TNIP2, ZER1, ZBTB22, PTPA, PRRC2A, FBXL16, RETREG2, TNFRSF1A, METRNL, INTS1, SEPTIN9, SNPH, EIF3C, SORBS3, PPP1R11, AGPAT1, CRB3, NFKBIL1, CPLANE2, TMEM54, ZNF837, TGFB1, TNK1,
CHST14, SPRYD3, OGFR, AGAP3, MYO1C, FLII, CAPN1, GNB1, RHOQ, PFKL, DNAJB2, FLOT1, NR1H2, PKN1, TRIM8, FBXW5, SPINT1, TMEM184B, YKT6, MAF1, P3H3, SH2B2, PITPNM1, SCAF1, CTSZ,
MAP4, LSR, TTC9, LMTK3, DAG1, TICAM1, HEBP2, GIT1, SLC39A1, PPARD, TBL3, PTMS, FKBP8, IGSF8, PERP, HOMER3, DNASE2, LRRC47, NUCB1, TFE3, TNIP1, ZBTB4, TEAD3, SMPD2, DYNC2I2,
TMEM238, SHB, SHKBP1, TEX261, NFIC, LEMD2, GIPC1, DDR1, RAB25, PCDHGC3, GAA, CD151, PRPF6, FZD2, PXN, DVL1, RAB11B, SART1, ABHD16B, HIRIP3, UPF1, SLC25A23, SH2D4A, FIZ1, CTBP1,
TAF6, ARL8A, ATP13A1, NKX2-8, SLC39A7, CHMP6, NCSTN, PEX5, CTXN1, CEP170B, RALY, KRTCAP3, CHPF, HRAS, AGPAT2, SH3GL1, CAPG, F8A1, AP1M2, DAP, PCK2, RNPEP, PPP2R5B, SSH3, FURIN,
KDELR1, SERINC2, ATXN7L3, IRF2BP1, ST14, LRP10, NIBAN2, PRR14, TMEM214, SSBP4, TSPO, NELFB, ARF3, REXO4, CTDP1, NECTIN2, TMED9, TSPAN9, ARTN, SLC25A11, IL13RA1, TNFSF12, ABHD12, CLDN7, CANT1,
GNAI2, ZBTB12, BCAR1, PKP3, MAGEE1, C3orf36, TLE5, PIGT, ZNF319, TCF3, EEFSEC, ASPHD2, RIPK1, RPS6KA1, FAM89B, SEC61A1, CDK18, ESYT1, ABHD17A, SMARCD2, PRKAR1B, ZC3H7B, HNRNPA0, UNC93B1, FLOT2,
ELMO3, PHC2, CCDC92, MDFI, CLPTM1L, PDXK, CLDN4, AP2B1, YIPF2, MAP3K11, TPRG1L, CHPF2, U2AF2, KDF1, CTNNA1, ZDHHC5, GTF2F1, DAXX, PRSS8, MAPK13, GAS6, PGRMC2, XXCOS-LUCA11.5, PPDPF, NFE2L1,
PNPLA6, RAI1, CNOT12, SLC12A4, ALKBH5, KIF1C, VPS26B, ATP13A2, HK1, ANXA11, PPP6R1, DMTN, SH3BP5L, LINGO1, ZNF777, PARP3, ALG12, PRR36, EXD2, TCEAL3, SNX33, DDX54, GPR108, JUP, FBXO44,
HABP4, GMIP, NR2F6, ZNF48, USF2, MOGS, TATDN2, TMEM121, VARS1, CSRP1, FBXW4, ODAD4, ABCA3, DDAH1, B3GNT9, FCF1P2, TGFBR3L, ARSA, TMEM125, TRIM28, DRAP1, KRT19, ACTN4, SCMH1, ENTPD2,
CDC42BPB, RAB34, CTDNEP1, CCNO, NHLRC1, SLC38A10, CCHCR1, ROM1, COPZ2, ADGRL1, WRNIP1, HDAC7, AIP, ACTR1B, RING1, UBTD1, MAP3K6, TRADD, THAP4, MAPKAP1, TRIM26, CD248, CITED4, PPM1J, TSEN34

Transcription factor: CENPB (centromere protein B)
